# NEUROG3 (neurogenin 3)

Organism: Homo sapiens
Source: TFLink, small-scale evidence

Targets (2):
- NEUROD1 (neuronal differentiation 1): inferred by curator [KEGG_via_DoRothEA, TRRUST]; PMID 29087512, 27899662, 16855267
- VSX2 (visual system homeobox 2): inferred by curator [TRRUST]; PMID 19028584, 29087512
